# Pira2

Organism: Mus musculus
Source: miEAA, miRTarBase mature

microRNAs (10):
mmu-miR-467f, mmu-miR-466n-3p, mmu-miR-466e-3p, mmu-miR-669f-3p, mmu-miR-467g, mmu-miR-297b-3p, mmu-miR-669m-3p, mmu-miR-323-3p, mmu-miR-466a-3p, mmu-miR-466d-3p
